Gene list: SKOV3
Species: Homo sapiens
Database: Harmonizome dataset CCLE Cell Line Gene CNV Profiles
Set type: cell line
Association: gene-cell line associations by copy number variation of gene across cell lines
Measurement: copy number variation by microarray

High copy number (323):
MIR3938, TRPC7, PAPLN, PSEN1, ERC2-IT1, GARIN6, BORCS8-MEF2B, BORCS8, MEF2B, TMEM161A, SYTL1, MAP3K6, CD164L2, FCN3, TMEM222, GPR3, THAP11, EDC4, NRN1L, NUTF2, PSKH1, CENPT, TSNAXIP1, HAPLN4, TM6SF2,
GRID2, TMPRSS11E, MCHR2-AS1, RANBP10, NCAN, NR2C2AP, RFXANK, NDUFAF4, GPR63, FHL5, UFL1, MIR5703, LRRFIP1, MFF, PSAT1, MLPH, AGFG1, TINCR, SAFB2, SAFB, NDUFA11, CAPS, VMAC, LOC100128568, RANBP3,
MANEA, RFX2, LRRN4CL, GNG3, BSCL2, UBR1, CDAN1, TTBK2, RAB17, PRLH, SERTAD4BP, COL4A3, NRTN, MICOS13, RPL36, HSD11B1L, TGM5, MAPDA, TGM7, ZSCAN29, EPB42, LCMT2, CCNDBP1, TMEM62, TUBGCP4,
SIM1, MIR4804, TNPO1, PRR22, DUS3L, LONP1, ZNRF4, ZFYVE19, SYT16, FUT6, TP53BP1, SNORD29, CHRM1, SNORD30, SNHG1, SNORD22, SNORD31, SLC3A2, SNORD28, SNORD25, SNORD27, SNORD26, KNSTRN, DISP2, PHGR1,
CCDC9B, GPR176, ANKRD63, SRP14, EIF2AK4, FUT9, COX7A2L, RIOX1, CEP78, STX5, IVD, BAHD1, CHST14, PPP1R14D, MAP1A, ACTR6, GOLGA2P5, MIR1827, DLL4, PDIA3, DEPDC4, SCYL2, PAK6, BUB1B, PAK6-AS1,
BMF, HIF1A-AS2, SNAPC1, PLCB2, NXF1, WDR74, HNRNPUL2, EPHA3, CATSPERD, SKAP1, RHOV, HNRNPUL2-BSCL2, USP44, CARTPT, LOC389332, TMEM223, TMEM179B, TAF6L, POLR2G, CATSPER2P1, NUMB, CHAC1, VPS18, RNU4ATAC, CLASP1,
SRP14-DT, HIF1A, SPINT1, METAP2, TTC9C, FCHO2, SNRPF, AMDHD1, SMAD5, PRKCH, WASF2, LINC03033, PI4K2B, GRAMD4, FSIP1, NTN4, HAL, LTA4H, ATP11A, TSN, NIFK, NIFK-AS1, GOLGA8A, NFU1, LOC100133920,
SNORA36C, GFPT1, CERK, CHRNA10, ART1, SERAC1, ISL2, ZCCHC4, TYRO3P, SYNJ2-IT1, LINC01098, ANTXR1, TBC1D22A, NUP98, PPIP5K1, MIR4803, MAP1B, PTCD2, MRPS27, SNX9, GJB4, GJB5, SNRNP27, RHOG, PGAP2,
SYNJ2, EML4, AAK1, PRXL2A, OGFRL1, MAPK10, IL4, CCNI2, IL13, SEPTIN8, KIF3A, MIR4687, GJA4, GJB3, MIR3692, AFF4, GDF9, LEAP2, UQCRQ, SHROOM1, SOWAHA, ETFA, ASPRV1, MXD1, MIR30C2,
MIR30A, IL1R2, TSPAN14, RAD50, LINC00472, CHRNA9, LOC100335030, RHOH, GYPB, N4BP2, ZNF816, THSD4, GMCL1, ADCY6, MIR4701, ZNF702P, RBM47, CCDC38, MIR1233-2, MIR1233-1, STIM1, SPMIP11, SH2D4B, MTFMT, RASL12,
SLC51B, DNAJC22, TROAP, C1QL4, SPATS2, DLGAP3, SMIM12, ZBTB3, ZNF816-ZNF321P, SEC24A, PCBP1-AS1, ZNF321P, LDHC, CCNT1, SNORA2B, SNORA2C, KANSL2, MIR1291, SNORA2A, TMEM170B, ANXA4, NR2E3, MTCH1, OLFML2A, BLTP3B,
FGD2, IL23R, IL12RB2, LINC00479, LINC00111, LINC00112, SERBP1, LDHA, WDR38, ANAPC16, ZNF665, ITIH5, JADE2, CKMT1B, FGF1, NR6A1, DDIT4, ASCC1, SAR1B, GADD45A, RRP1, LOC284837, CSTB, INCENP, PDXK,
PPFIBP1, GNG12, STRC, SPATA21, RRP1B, CDK12, PPP1R1B, NEUROD2, PNMT, TCAP, STARD3, SZRD1, NECAP2, FBXO42, TRAPPC10, AGPAT3, PGAP3, HMBOX1, CSF3R, TM4SF20, H3-5, FGD4, YARS2

Low copy number (1445):
LRRFIP2, OTOGL, PARP12, MLH1, UBE2G1, ANKFY1, CYB5D2, RRP12, MAPKBP1, ZZEF1, KDM4C, MIR5692A1, SCN5A, APOD, FLG2, XYLB, SIGLEC12, NLRP2, GHRHR, REEP1, TBXAS1, PLCE1, GALNT17, SPDYC, KIF5A,
RPTOR, AK5, CARD11, XRCC1, ATF5, ALOX15, LOC574538, TMEM175, DGKQ, VRK3, SDC1, MYO10, PLD1, ZNF395, CDH4, DPP6, MAML3, GRB10, RAP1GAP2, SLC6A6, UBE2F-SCLY, UBE2F, COL27A1, LOC100294362, ASTN2,
COL6A5, SLC45A2, MIR30E, NFYC-AS1, SLC6A12, TMEM185A, SLC28A1, GAS7, EMD, APBA2, DDX3Y, RIMS3, VIPR2, DDC-AS1, ALPG, LDLRAD4, FIGNL1, SNORA22, CCT6A2P, NFYC, GUSB, VKORC1L1, GUSBP10, MIR4648, BRAT1,
LFNG, RETREG1, AMZ1, EDAR, LOC100130849, LOC100288974, ETV6, RNF213, LOC493754, RHCE, ATP1A4, LINC00174, SBDS, TMEM248, GTF2IRD1P1, RABGEF1, ASL, CRCP, CHST12, ASNS, MGC72080, ZNF716, TTYH3, NEGR1, PRKAG2,
LOXHD1, FKBP9P1, KCTD7, PTPRN2, BET1, GNG11, TFPI2, SDHAP2, MIR4652, MIR489, MIR653, HEPACAM2, FRMD4B, GNA12, CASD1, PEG10, SGCE, COL1A2, INTS4P2, SNORA15, CCT6A, PSPH, CYP51A1, FZD1, ZNF479,
DDC, CHCHD2, NUPR2, PHKG1, SUMF2, MRPS17, ZNF713, STAG3L4, PMS2P4, ZNF215, GNGT1, TBC1D16, NPHP1, ELFN1, TMEM225B, ZSCAN25, ZNF655, ZKSCAN5, ZNF394, ZBED8L, TMEM130, MIR3609, DKFZp434L192, GATAD1, MGC16142,
PEX1, RBM48, MRM2, SAMD9, SAMD9L, NUDT1, VPS50, FAM133B, INTS1, PSMG3, TFAMP1, PSMG3-AS1, MAFK, TMEM184A, LRRD1, ARPC1B, PDAP1, PTCD1, BUD31, MTERF1, OCM2, DPY19L2P4, MYH16, LOC650226, APAF1,
SPDYE7P, SBDSP1, UNCX, POU6F2-AS1, CFAP144P1, SEPTIN14, ABCA4, MIR4655, SMURF1, KRIT1, ATP5MF, IL4I1, NUP62, PDK4, NPTX2, PON2, ASB4, CYP3A5, CYP3A7, CYP3A7-CYP3A51P, KPNA7, ZNF789, ZNF92, CALCR, ZC3H8,
SNX8, ZC3H6, RGPD8, LOC441242, MICALL2, KRT16P2, MERTK, TMEM87B, ANAPC1, CPSF4, ATP5MF-PTCD1, AKAP9, CLDN12, MLXIPL, TBL2, BCL7B, LOC100130673, LSM5, STEAP1, FKBP6, FZD9, TRIM50, BRI3, CDC14C, ANKIB1,
NSUN5, MIR3914-1, MIR3914-2, RP9P, BHLHA15, ZFAND2A, PSMA2, C7orf25, MRPL32, BLVRA, MIR3943, LOC100506895, MRPS24, MIR339, CYP2W1, TMED4, DDX56, AEBP1, MIR4649, POLM, MYL7, DBNL, YKT6, PGAM2, POLD2,
GCK, OGDH, POLR2J4, UBE2D4, LINC00957, RP9, RALA, YAE1, LOC646999, URGCP-MRPS24, URGCP, NIPSNAP2, INHBA, SPDYE1, RASA4CP, H2AZ2, MIR4657, PPIA, CAMK2B, NUDCD3, VPS41, VOPP1, BUB1, LINC00265, TPST1,
ARPC1A, MIR550A2, MIR550B2, LINC00997, ZNRF2P1, NT5C3A, SEM1, MIR591, DLX5, DLX6, DLX6-AS1, SDHAF3, KBTBD2, AOAH-IT1, STARD3NL, SFRP4, EPDR1, MIR1200, GPR141, KLC3, LOC401324, EEPD1, LOC442497, FOXL3-OT1, PON3,
TMEM44-AS1, CDK6, PLXNA4, LINC01446, PON1, IQCE, EGFR-AS1, SEC61G, VPS37D, METTL27, CLDN4, CLDN3, ABHD11, BICDL3P, TMEM270, STEAP2, BAIAP2L1, TECPR1, STAG3L3, UPP1, C7orf57, SUN3, HUS1, PKD1L1-AS1, FKBP9,
NCF1B, NSUN5P2, GTF2IRD2P1, LOC541473, HPVC1, CACNA1C-IT3, CACNA1C-AS4, NPC1L1, COX19, HGF, FLJ44511, PDGFA, MPLKIP, NACAD, ZMIZ2, MYO1G, PURB, SNORA9, SNHG15, RAMP3, IGFBP3, IGFBP1, ADCY1, RNY5, SEPTIN7P2,
SNORA5A, SNORA5C, SNORA5B, GLIS3, DPY19L1P1, TAC1, PPP1R9A, LOC100506136, GNAT3, IQSEC3, PLEKHA6, NFE2L3, HNRNPA2B1, CBX3, HERPUD2, DNAJA1, MATCAP2, AOAH, NME8, GJC3, TRIM4, OR2AE1, SMU1, LINC00525, LINC02902,
TBX20, POM121L12, TRRAP, SLAMF9, TMEM44, RPS2P32, MALSU1, DPY19L1, DCP1B, FBLN7, LINC00940, INHBA-AS1, SNORD93, TOMM7, GPNMB, IL6, NUP42, GNAI1, ELN, COA1, STX1A, DNAJC30, MIR4284, BUD23, AVL9,
CFAP69, SRI, STEAP4, TEX47, BAZ1B, FASTKD4, LOC100507424, RHNO1, CACNA1C-AS1, TULP3, NRIP2, LOC283440, ITFG2, FKBP4, LOC100506178, GPR146, RNY4, RCL1, CCM2, DDX12P, PRKAR1B, DNAAF5, VSTM2A-OT1, VSTM2A, SNX10,
MIR148A, FAM20C, ANLN, AZGP1P1, ZNF3, ZKSCAN1, ZSCAN21, AZGP1, MIR5692C2, CYP3A43, CYP3A4, B4GALT1, TRIL, MIPEPP3, FOXM1, SKAP2, HOXA10, HOXA7, HOXA6, HOXA5, HOXA4, HOXA3, HOXA2, HOXA1, HOXA9,
HOTAIRM1, HOXA10-HOXA9, HOXA-AS3, MIR196B, HOXA10-AS, LINC02860, ZNRF2, DKFZP586I1420, PRR15, MIR550A1, MIR550B1, KIAA0087, GGCT, CRHR2, GARS1, LOC401320, CLK2P1, CCDC126, FAM221A, KALRN, MAGI2-AS2, SNORD95, NEUROD6, PODXL, GRM3,
TMEM243, INMT, AQP1, HYCC1, SLC25A40, DBF4, ITPRID1, PPP1R17, LDLR, GET4, TP53TG1, ABCB4, SUN1, RMDN2, ZNF705A, SEMA3C, POM121, GTPBP10, ADAP1, TNS3, CROT, CLEC2L, KLRG2, FMC1, KCNQ1,
TMEM60, LOC100129148, LUC7L2, FMC1-LUC7L2, PHTF2, MIR4468, IFT56, ZC3HAV1L, TMEM213, NDUFB2, NDUFB2-AS1, ADCK2, ZC3HAV1, TRIM24, WWC3, AKR1D1, STAG3L1, TRIM74, TRIM73, CASTOR2, RSU1, LANCL2, SLC25A13, CD36, MKRN1,
NPVF, COPS6, IFFO1, GAPDH, SPSB2, ATN1, MRPL51, SCARNA10, C12orf57, NCAPD2, CYCS, TRAPPC14, GPC2, GAL3ST4, CASTOR3P, STAG3, PVRIG, MIR4658, LAMTOR4, CNPY4, MBLAC1, MIR550A3, GSDME, VAMP1, CD27,
TAPBPL, CD27-AS1, PTPN6, MIR200C, MIR141, FKBP14, MTURN, RPL13P5, DSTNP2, ENO2, PHB2, SCARNA12, EMG1, NCF1C, FAM66C, LOC100506497, SNAI3, TRA2A, STK31, PALS2, DPY19L2P1, RACK1, MIR3649, FBXL14, LRTM2,
NOD1, NCALD, RPL13AP17, INMT-MINDY4, MINDY4, ELAPOR2, DMTF1, EGFR, LINC01000, IGF2BP3, NSUN5P1, SPDYE3, PMS2P5, STAG3L2, MOB2, MOXD2P, KIAA1549, SVOPL, DENND2A, FAM131B, ZYX, TMEM139, CASP2, GSTK1, CLCN1,
MRPS33, TAS2R40, SOFU1, KEL, TRPV5, EPHB6, OR6V1, OR6W1P, OR9A2, MIR490, MAGI2-AS3, APTX, GPER1, ING4, TMEM196, POLR1F, MIR3146, ACRBP, LAG3, PTMS, TPI1, NANOG, NANOGNB, TAF6, PIANP,
C1RL-AS1, C1RL, VWC2, RBP5, C1R, CD163, CLSTN3, LPCAT3, C1S, DPY19L2P3, ZNRF2P2, DPPA3, APOBEC1, GDF3, NOP2, LPAR5, CHD4, SCARNA11, PLEKHA8, MLF2, PLEKHG6, TNFRSF1A, LRRC23, SCNN1A, WIPF3,
GTF2IRD2B, RCC1L, LOC441204, SLC37A3, NPY, MTPN, LUZP6, ADCYAP1R1, BMPER, PMS2P3, SPDYE5, ZRANB2-DT, POM121C, PCDH9, RPL23P8, PRSS37, PEX5, ACSM4, LINC00942, FGL2, MIR3147, ADIPOR2, FERD3L, TWIST1, GNG5,
RPF1, UOX, FOXJ2, C3AR1, SP4, CLEC4A, POU5F1P3, NECAP1, RPE65, DEPDC1, KLHL7, UFSP1, SRRT, TRIP6, EPHB4, SLC12A9, PMS2P1, TFR2, PCOLCE, MOSPD3, ACTL6B, SPACDR, MEPCE, PPP1R35, TSC22D4,
NYAP1, ZCWPW1, GNB2, GIGYF1, POP7, PILRA, PILRB, EPO, EIF3B, KLHL7-DT, CD4, ABCB1, UPK3B, PKD1L1, SSBP1, WEE2, DENND11, WEE2-AS1, ANKRD13C-DT, UBN2, CTH, CLEC4C, TAS2R41, TAS2R60, ANKS1B,
TYW1B, ATP6V0A4, EPHA1, LOC100130880, CREB3L2, LOC93432, SH2B2, PMS2P9, MIR186, ZRANB2, TRPV6, RAD52, OSBPL3, PMCHL2, PRSS58, ZNF384, GNB3, GPR162, P3H3, MIR3654, SMIM9, AKR1B1, SCRN1, JAZF1-AS1, OCM,
SEPTIN7, KDM7A-DT, EVX1, HOXA13, HOXA11, HOXA11-AS, CD163L1, HOTTIP, SNAI3-AS1, MIR4423, FAM180A, OR9A4, CLEC5A, SP8, TAS2R4, TAS2R5, TAS2R3, FLJ40288, KDM7A, CDCA3, USP5, ERC2, SSX2IP, SAMD13, DNASE2B,
MCOLN3, VGF, AP1S1, NAT16, SERPINE1, MIR4653, PLOD3, FIS1, ZNHIT1, MOGAT3, CLDN15, MUC12, TRIM56, ACHE, PRPS1L1, CDK13, SAP25, LRCH4, PCOLCE-AS1, FBXO24, RUNDC3B, LOC100289561, CCDC146, SRSF11, MIR4285,
SPDYE6, YWHAG, SSC4D, ANKRD13C, AGK, GTF2I, GYG2, C1orf146, BTBD8, EPHX4, GTF2IRD2, NCF1, HIPK2, TTLL7, ZRANB2-AS1, ZNHIT6, ODF2L, CLCA1, TAX1BP1, CYREN, TMEM140, CCT6A3P, RAB19, CALD1, BPGM,
AKR1B10, AKR1B15, AP4M1, YWHAEP1, IFI44, MIR4435-2HG, CCL26, FAM86FP, COPS7A, LTBR, CPVL, WDR91, CD9, STRA8, KLHDC10, CPA2, SSMEM1, RNA5SP244, MIR183, MIR182, MIR96, TMEM209, UBE2H, RNF166, NRF1,
KCP, LOC100130705, ATP6V1F, GARIN1A, SMKR1, IRF5, CALU, OPN1SW, CCDC136, ACYP2, LOC646626, BCL10, C1orf52, CPA1, MIR335, MEST, CEP41, MESTIT1, CPA5, TSGA13, COPG2, MIR29A, MIR29B1, STMP1, PTN,
TAS2R38, LINC01364, LMO4, LINC01140, KLF14, RNF216-IT1, KCNA5, GSAP, HIP1, MUC17, TMEM215, MCOLN2, MIR760, GCLM, ST7-AS1, ST7-OT4, ST7-OT3, WNT2, ASZ1, SPMIP7, LHX8, ASB17, COXFA4, ACADM, ZPBP,
GFI1, AGFG2, CDC7, KCNA1, TIGAR, MACC1-AS1, MACC1, ANKRD7, DNAJB4, LOC100129046, MYL10, GIPC2, PIN1P1, SEMA3A, KDM5A, ZNF326, GEMIN8P4, LRRC40, PARP11, HSPB1, MDH2, DTX2P1-UPK3BP1-PMS2P11, PRMT8, ARMC10, CAPZA2,
ZP3, LCE1C, DYNC1I1, INTS15, ZNF853, ZDHHC4, SH3GLB1, LRRC8C-DT, LRRC8B, LRRC8C, HSP90B3P, NOBOX, RHBDD2, MIR4651, SNORA14A, DNTTIP2, TMEM120A, POR, STYXL1, IFI44L, CCN1, TRIM11, WLS, GALNS, ZNF273,
ERV3-1, ZNF117, PRIM2, SEMA3D, SLC35B4, AGBL3, CLCA3P, LOC641746, ZNF680, ZNF107, LYNX1, ZC3HC1, SYDE2, CPA4, FSCN1, ACTB, ZZZ3, SLC13A4, HILPDA, PER3P1, MIR589, FBXL18, LCOR, GBP1P1, ITGB8,
TMEM106B, APTR, SLC2A3, HIBADH, SNORD45A, SNORD45C, CC2D2B, ENTPD1, ST7-AS2, CTBS, CFTR, MSH4, CTTNBP2, TSPAN33, SMO, SHH, LOC407835, TPI1P2, TNPO3, CNPY1, FUBP1, BLNK, NEXN, FGF23, FERRY3,
RAD51AP1, KCNA6, GALNT8, NDUFA9, DYRK4, FGF6, FNBP1L, GBP7, RAC1, KDELR2, FAM220A, GRID2IP, PMS2CL, LOC63930, C1GALT1, CCDC77, NAPEPLD, RPL19P12, USP42, SLC6A13, AIMP2, RPAP2, AGR3, AGR2, AHR,
GTF2B, PIGK, ANKMY2, FLNA, RBM28, IMPDH1, PRRT4, MGC27345, MNX1, MNX1-AS1, SOSTDC1, RPA3, CCL24, CLCA2, BDP1, ZNF735, ZNF736, ZNF138, MIR93, MIR106B, MIR25, RABGGTB, SNORD45B, USP33, RNF216,
LINC01005, ERICH3, WIPI2, LEP, PRKACB, GCC1, FSCN3, PAX4, ARF5, MIR3157, ZNF518A, CCNJ, LRRC4, FRAT1, FRAT2, ORAI2, SND1-IT1, LRRC17, SELENOF, VWDE, RSBN1L, LOC285889, BARHL2, RNF32-DT, RNF32,
PTPN12, MEOX2, LPAR3, LINC01555, RBAKDN, SLC29A4, RBAK, RBAK-RBAKDN, RNF216P1, CDK14, ZNF644, EN2, STRIP2, DNTT, OPALIN, AKAP3, GBP2, GBP1, GBP5, HYAL6P, HYAL4, NDUFA5, LMOD2, ASB15, TAS2R16,
ZNF12, GLMN, SEMA3E, SLC26A5, PMPCB, PSMC2, EIF2AK1, AHCYL2, DR1, FDPSP2, RBMXL1, PKN2, LSM3, TMEM229A, XPC, SPAM1, LINC00244, NOM1, UBE3C, RNU5D-1, RNU5E-1, FPGT, GNG12-AS1, NUDT4B, LOC100131564,
ARL4A, HFM1, WNT16, SPMIP4, COBL, DNAJC2, ZNF727, MIR129-1, CAV2, MIR593, CAV1, ZNF800, PRKRIP1, LOC100630923, MPP1, SLIT1-AS1, METTL2B, HS2ST1, GBP6, TAS2R39, PMS2, LOC100131257, NTF3, DAGLB, LMBR1,
DGKI, LINC01004, LHFPL3-AS2, RAPGEF5, CLEC6A, KRABD3, ZNF467, SSPOP, FEZF1, FEZF1-AS1, BRDT, FLNC, ST6GALNAC5, CYTH3, GOLT1B, GBP4, WASL, IQUB, TM9SF3, CALN1, HECW1, PRKAG2-AS1, KYAT3, LOC100506585, DTX2,
COLEC12, LHFPL3-AS1, LRRC72, BCL2L11, BRAF, LRRIQ3, SNORD21, MIOS, RPL5, SNORA66, ZNF786, ZNF425, ZNF398, TMED5, CCDC18, LOC728743, RARRES2, REPIN1, LINC00996, ZNF775, DUS4L, PRKAR2B, LRRC61, ZBED10P, LINC01003,
FABP5P3, HBP1, LOC154872, MIR592, CHEK2, DNAI3, MIR5707, MCM7, SCIN, PTGFR, PIP, ADGRL4, LAMB1, ING3, NPSR1, CPED1, LOC100287704, GIMAP8, GIMAP7, GIMAP4, GIMAP6, GIMAP1, GIMAP5, GIMAP1-GIMAP5, GIMAP2,
TSPAN12, KMT2E-AS1, EFCAB10, RINT1, INSIG1, DLD, CBLL1, FBXL13, SLC26A4-AS1, ARHGAP19, WNT5B, ZNF783, ZNF212, ZNF746, ZNF777, ZNF282, CLEC4E, CLEC4D, AICDA, MFAP5, AP5Z1, MIR4656, RADIL, PAPOLB, CNOT4,
RXRA, MIGA1, RNF148, RNF133, CRACR2A, SLC13A1, PAXIP1-DT, SPX, RECQL, LDHB, LRRC8D, HTR5A-AS1, DDAH1, LINC02903, KCNH2, ABCB8, ASIC3, DNAJB9, THAP5, TEAD4, XRCC2, DNAJB6, SNX13, GLCCI1, PAXIP1,
PAXIP1-AS2, ETNK1, C2CD5, TNRC18, ACTR3B, TMEM176A, TMEM176B, C7orf33, PIK3CG, BCAP29, ACTR3C, MTF2, MIR595, TMEM43, ZNF733P, CCDC71L, GBX1, TMUB1, ASB10, TSPAN9, OBSCN, EVI5, DIPK1A, OR6B1, KMT2E,
LRRC7, NTM, ADAMTS9, CHRM2, MAD1L1, FASTK, OR2F1, OR2F2, ADAM22, LOC155060, ADGRL2, TPK1, MMD2, ZNF767P, LINC00987, PZP2P, MIR3907, CRYGN, WDR86-AS1, PZP, PYROXD1, OR2A5, CMAS, HTR5A, CLCA4,
LINC00937, PIK3AP1, RHEB, PTPRZ1, TSPAN13, ORC5, GALNT11, LOC349160, IKZF1, STK17A, CHCHD3, AOC1, MIR153-2, MTARC2, RIMKLB, ANO2, WDR86, PNPLA8, MIR671, ABCF2, SMARCD3, CHPF2, PDIA4, GPR22, POT1,
GPR37, MGC27382, LINC-PINT, TES, VWF, ESYT2, DPY19L2P2, PHC1, M6PR, A2M-AS1, ATXN7L1, NUP205, SLC26A4, ACOXL, P2RX7, LRGUK, FOXK1, AASS, KCNJ8, IAPP, SLF2, KAZALD1, TWNK, MRPL43, SFXN3,
MIR608, PDZD7, LZTS2, SEMA4G, OR2A25, OR2A2, OR2A12, OR2A14, NDUFB8, HIF1AN, WNT8B, STEAP1B, CDHR3, ICA1, NUB1, CD300C, COG5, SND1, AGAP3, CRPPA-AS1, PHF14, LINC00612, AMPH, SLC26A3, CUX1,
SLC4A2, ST7, GARIN1B, CACNA2D4, A2M, DNAH11, ABCC9, SLCO1A2, SEC31B, SNORA12, CHUK, BLOC1S2, CWF19L1, OLMALINC, SCD, CDK5, CEACAM22P, KCNIP2-AS1, KCNIP2, HPS6, MIR3158-1, MIR3158-2, OGA, FGF8, NPM3,
POLL, FBXW4, DPCD, PTGER3, CADPS2, LAMB4, ZNF890P, A2ML1, CHLSN, MDFIC, SRPK2, BZW2, SLC2A14, JAZF1, IQGAP2, CLEC1A, CLEC7A, KLRC4, CUL1, KLRC3
